Organism: Homo sapiens
Source: miEAA, miRBase Seed family mature

microRNAs (1):
- hsa-miR-1206

microRNA set: GUUCAUG
